# IL1

Organism: Mus musculus
Source: NetPath, Enrichment Map gene sets
Note: members projected from human orthologs

Genes (45):
Tab2, Pik3r1, Map2k3, Ube2v1, Tab3, Tollip, Mapk8, Mapk3, Map2k6, Tab1, Il1r2, Peli2, Rel, Pla2g4a, Akt1, Il1b, Myd88, Irak4, Mapk1, Ikbkb, Map3k2, Map3k14, Il1a, Dok1, Mapk9,
Pik3r2, Peli1, Irak1, Atf2, Irak3, Rela, Jun, Nfkbia, Il1r1, Traf6, Chuk, Elp1, Irak2, Ppp6c, Mapk14, Rb1, Fbxw5, Nfkb1, Ube2n, Il1rn
